KIF6 (Homo sapiens): relations recorded in MSigDB transcription factor motif sets

KIF6 has its expression controlled by AR; ESRRA; HNF4A; NR2F2; PITX2; PPARA.